Organism: Homo sapiens
Source: ChEA3 tissue library, adipose
Content: genes co-expressed with the factor in samples of this tissue

Co-expressed genes (300):
ZNF200, XKR4, MYH7B, GSTO2, SUCLG2P4, CCNB3P1, GCNT3, TRMT9B, RP11-15G8.1, ADD2, SLC52A1, FBXO24, SLC18A1, AC012454.4, TMEM266, RBM22P2, GPR83, MGA, CA14, RBFOX3, RP11-44F14.1, LRRC74B, RSKR, BEND2, RP1-296G17.3,
RP11-484L7.1, KCTD9P1, RPL3L, TPH1, TMEM239, RP1-34L19.1, NR6A1, MKRN9P, AICDA, DLGAP1, ZNF492, TMEM105, COL19A1, CFAP107, WBP2NL, FAM74A4, PEAK3, GJA1P1, RP11-820K3.2, RAD54L2, TAT, ZBTB8B, POU2F3, ZNF891, ZNF557,
LRAT, TNFSF15, SFI1, TFAP4, ZNF506, OTUD4P1, KIN, RP11-147I3.1, TAS2R3, KB-1980E6.2, HDAC1P2, RP11-270M14.1, ZNF791, GDAP1L1, TNIP3, ZDHHC15, HTN1, LRRC19, LCA5L, NUCLEOLINP1, PABPC1L2A, C10orf67, CNNM2, AKNAD1, PCDH15,
AC083899.1, MEIOC, AP004289.2, PXYLP1, TNRC6B, LRP2BP, CHST12, RP11-10O17.1, SMIM18, MIR9-1HG, HNF4A, KCNJ15, NDE1, SHISA9, STXBP4, KCNMB1, AC138517.6, PCSK2, STPG2, RPL7P21, RP11-44M6.3, ZNF273, RP11-548H18.2, RP1-179N16.3, CTCFL,
ZC3H8, RP11-571F15.3, ZNF546, RP11-567O18.1, ZNF285, PCDHGA6, KRT18P5, NIFKP4, RPL6P2, MORN3, RP11-423E7.1, FAM186B, AFG2A, CRB1, CTD-2017C7.3, NOL4, AC005752.10, MSX1, AC140076.1, CTD-2521M24.4, RP11-680E19.1, SKA1, ANKRD20A19P, BRD7P1, PPIAL4G,
CDKL5, WI2-89927D4.1, RPS6KA5, MEIOSIN, BTNL8, AGBL2, CACNA1E, SLC36A2, ABC7-42418200C9.1, RGS9, MIP, MDGA2, SYCP3, AC008686.1, CCNL2P1, SERBP1P5, RP11-109N23.5, TAGLN2P1, SAG, AOC1, CENPUP2, HLA-DQA1, MTCO3P11, ATP6V0A2, GPR157,
NEUROD1, OR7E21P, SLC35G3, RP4-673D20.6, NRBF2P5, RP3-347M6.2, EMC3-AS1, RP11-694O4.1, OR7E55P, PLD5, TATDN2P3, RP11-525E9.1, STK33P1, TBC1D3JP, SLC13A1, THRAP3P1, YBX2P1, PHF5AP1, RP11-451G4.2, AP000357.4, RP3-455H14.1, MKI67P1, RP11-179A10.2, RP11-375N9.2, RP11-349G13.3,
CBX1P2, PRAMEF17, ZNF652, CTD-2370N5.3, LPAR3, RP11-603J24.7, HTATSF1P1, RP5-928E24.4, CTB-60B18.10, KRTAP5-4, OR7E148P, DNAJC19P1, MTRF1LP2, CH507-42P11.1, ZBTB20, OR4F6, HMGN1P30, UBE2V1P9, WIPF3, RP11-159K7.1, SEC63P2, PTGES3P3, EEF1A1P31, KLHL33, TEX9,
TUBBP2, RP11-356C4.6, TNRC18P3, AC074141.3, UBTFL11, IL1RAPL1, B3GALT1, ARHGAP44, BCORP1, NLGN3, RPL7P10, EPHX4, ZNF562, Z69890.1, B3GAT1, CEP43, MEGF11, AANAT, AC009948.7, RP11-47F1.1, ABC13-47656900H15.1, SPIB, RP11-174O3.3, ACSF3, RPS4XP13,
ACVR2B, ZNF490, RPS7P1, RP11-72K17.1, RPS13P2, AP002962.1, SH3TC2, CTD-2521M24.13, ZBTB25, UNC93B3, EFNA5, MYO15A, FTOP1, CYP51A1P2, ATP2C2, GBA3, EEF1A1P33, INTS6, PRKN, CFAP251, PSMC1P2, DDX11L9, ICA1L, ASB3, PATJ,
CCR4, ZNF333, MARVELD2, FTH1P11, ZSWIM1, FANCD2, RP11-234A1.1, AC002429.5, ARK2C, ATP8A2, PRRC2C, RPL32P3, ALG1L1P, ATAD5, FAM124A, STK31, TPI1P1, ATXN7, SPECC1, ZNF876P, TTC39B, KIF6, EEF1A1P25, ARIH1, RP11-38O23.4,
ATP1A4, ZNF321P, VRK3, ZYG11A, TTC39C, RBMXP4, RBM41, ZBTB8A, NKX3-1, FBXL20, RP11-101E3.5, TRIM72, DAW1, EFCAB11, MTRNR2L7, NFE2L3P1, GDPGP1, BTBD9, EML6, GP1BA, TTC22, LIN52, ZNF568, PGBD4, FBXO36

Transcription factor: ZNF483 (zinc finger protein 483)
